neuron fate specification
Canis lupus familiaris, Gene Ontology annotations

The process in which a cell becomes capable of differentiating autonomously into a neuron in an environment that is neutral with respect to the developmental pathway. Upon specification, the cell fate can be reversed.

Identifier: GO:0048665
Parent terms: is a cell fate specification; part of neuron fate commitment
Child terms with annotated genes: spinal cord motor neuron cell fate specification (1)
Aspect: biological process
Evidence codes: IBA biological aspect of ancestor; IEA electronic annotation

Genes annotated directly (2):
- ISL1 (ISL LIM homeobox 1): involved in, IEA; IBA
- ISL2 (ISL LIM homeobox 2): involved in, IEA; IBA

Genes annotated directly: involved in, IEA (5):
- ASCL1 (achaete-scute family bHLH transcription factor 1)
- PRDM12 (PR/SET domain 12)
- POU3F2 (POU class 3 homeobox 2)
- SMAD4 (SMAD family member 4)
- POU4F1 (POU class 4 homeobox 1)

Further genes annotated to more specific terms (1):
MNX1
